Organism: Homo sapiens
Source: LncTarD

Negatively regulated targets (2):
- ADAMTS9-AS2 (ADAMTS9 antisense RNA 2): Malignant glioma, cell migration(-); Breast cancer, DNA methylation, cell invasion(+); PMID 24833086, 30959550
- MEG3 (maternally expressed 3): Renal fibrosis, DNA methylation, cell viability(-);cell proliferation(-); Malignant glioma, DNA methylation, cell proliferation(+);apoptosis proces(-)s;p53 signaling pathway(-); PMID 30095214, 26676363

Regulator (lncRNA or gene): DNMT1 (DNA methyltransferase 1)
